Organism: Danio rerio
Source: FishEnrichr library GO Biological Process 2018
Set type: genes annotated to a Gene Ontology biological process

Genes (46):
opn8c, opn1sw2, rad9b, bbc3, gpr88, opn8b, valopb, rad9a, rho, opn3, parapinopsinb, opn4b, opn7a, tmtops2b, LOC101886918, tmtops3b, opn1mw2, opn4, tefb, opn1mw4, badb, opn1sw1, valopa, ift88, opn1lw2,
opn1lw1, blm, si:dkey-9i23, opn9, opn7c, tmtops3a, rhol, opn4xa, tmtopsb, rrh, swi5, tefa, opn5, opn4xb, opn6a, opn7d, opn6b, rgra, opn1mw1, opn4a, opn1mw3

Gene list: cellular response to radiation (GO:0071478)
